Organism: Mus musculus
Source: Enrichr library MGI Mammalian Phenotype 2017
Set type: genes associated with a phenotype

Genes (14):
Acvr2a, Csf1, Eda, Edar, Fuz, Gli2, Inhba, Lef1, Msx1, Ostm1, Pax9, Satb2, Traf6, Vegfa

Gene list: MP:0000125 absent incisors
